# decreased trabecular bone volume

Organism: Rattus norvegicus
Source: Rat Genome Database, Mammalian Phenotype annotations

decrease in the amount of space occupied by trabecular bone tissue in the skeleton

Genes whose perturbation gives this phenotype (2):
- Cftr (CF transmembrane conductance regulator): PMID:29190650
- Lepr (leptin receptor): PMID:26537785

Identifier: MP:0010879
Synonyms: decreased cancellous bone volume; decreased spongy bone volume; decreased spongy spongiosa volume; decreased spongy substance volume; decreased substantia trabecularis volume; reduced cancellous bone volume
Parent terms: is a decreased bone volume; is a abnormal trabecular bone volume
